Staphylococcus phage phiH5: curated Gene Ontology annotations
Source: UniProt-GOA
Evidence codes: IDA direct assay; ISS sequence or structural similarity

N-acetylmuramoyl-L-alanine amidase activity (molecular function, GO:0008745)
- LysH5 (Endolysin LysH5): enables, ISS

viral release from host cell by cytolysis (biological process, GO:0044659)
- LysH5: involved in, IDA PMID:18809219
